microtubule severing ATPase activity
Rattus norvegicus, Gene Ontology annotations

Catalysis of the reaction: ATP + H2O = ADP + phosphate. Catalysis of the severing of a microtubule at a specific spot along its length, coupled to the hydrolysis of ATP.

Identifier: GO:0008568
Synonyms: ATP phosphohydrolase (tubulin-dimerizing); microtubule-severing ATPase activity
Parent terms: is a polypeptide conformation or assembly isomerase activity; is a catalytic activity, acting on a protein; is a ATP-dependent activity; is a microtubule destabilizing activity
Aspect: molecular function
Evidence codes: IBA biological aspect of ancestor; IEA electronic annotation; ISO sequence orthology; ISS sequence or structural similarity

Genes annotated directly (7):
- Fignl1 (fidgetin-like 1): enables, IBA
- Fign (fidgetin, microtubule severing factor): enables, IBA
- Katna1 (katanin catalytic subunit A1): enables, IEA; IBA; ISO
- Katnal1 (katanin catalytic subunit A1 like 1): enables, IEA; ISS; IBA; ISO
- Katnal2 (katanin catalytic subunit A1 like 2): enables, IEA
- Fignl2 (fidgetin-like 2): enables, IBA
- Spast (spastin): enables, IEA; ISS; IBA; ISO
